hematopoietic progenitor cell differentiation
Macaca mulatta, Gene Ontology annotations

The process in which precursor cell type acquires the specialized features of a hematopoietic progenitor cell, a class of cell types including myeloid progenitor cells and lymphoid progenitor cells.

Identifier: GO:0002244
Synonyms: haematopoietic progenitor cell differentiation; haemopoietic progenitor cell differentiation; hemopoietic progenitor cell differentiation
Parent terms: is a cell differentiation; part of hemopoiesis
Child terms with annotated genes: myeloid progenitor cell differentiation (1); lymphoid progenitor cell differentiation (5); hematopoietic stem cell differentiation (8)
Aspect: biological process
Evidence codes: IBA biological aspect of ancestor; IEA electronic annotation; ISS sequence or structural similarity

Genes annotated directly (5):
- ARMC6 (armadillo repeat containing 6): involved in, IBA
- TNFRSF13B (TNF receptor superfamily member 13B): involved in, IBA
- TGFB1 (transforming growth factor beta 1): involved in, IEA; ISS
- TMEM190 (transmembrane protein 190): involved in, IBA
- KIT (KIT proto-oncogene, receptor tyrosine kinase): involved in, IBA; IEA

Genes annotated directly: involved in, IEA (11):
TP53, FST, INHBA, MIXL1, SFRP1, SBDS, ATF2, PTPRC, PLEK, LYN, BMP4

Further genes annotated to more specific terms (10):
- BATF (basic leucine zipper ATF-like transcription factor)
- HOXB4 (homeobox B4)
- LMBR1L (limb development membrane protein 1 like)
- MLF1 (myeloid leukemia factor 1)
- MLLT3 (MLLT3 super elongation complex subunit)
- SHH (sonic hedgehog signaling molecule)
- SOX4 (SRY-box transcription factor 4)
- SP7 (Sp7 transcription factor)
- SPI1 (Spi-1 proto-oncogene)
- UFL1 (UFM1 specific ligase 1)
